# GUGGUGA

Organism: Mus musculus
Source: miEAA, miRBase Seed family mature

microRNAs (1):
- mmu-miR-7677-5p
